Transcription factor: ZNF705D (zinc finger protein 705D)
Species: Homo sapiens
Database: ChEA3 tissue library, muscle
Content: genes co-expressed with the factor in samples of this tissue

Co-expressed genes (300):
C1DP2, ZNF705A, KLF18, PRSS58, FAM90A27P, AL008723.1, ZSCAN5C, PRR23D2, DEFB119, ZNF705EP, RP11-440D17.5, SRSF8, C1DP3, RP11-123G9.1, ZSCAN5DP, PRR23D1, TRIM64FP, RFPL1, NT5C1B-RDH14, CTC-360J11.5, NT5C1B, AC073135.3, RP11-366M4.8, ZNF705G, RP11-60C6.8,
NEUROG2, PRAMEF36P, TRIM49C, RFPL2, PRAMEF9, PNP, TPRX1, ZSCAN4, PRAMEF25, PRAMEF26, TRIM43CP, KHDC1L, PRAMEF13, PRAMEF33, STARP1, ZNF296, TRIM43, FAM90A28P, NLRP4, TRIM51CP, SLC34A2, KRT19P1, NXF1, CTB-25J19.1, TRIM64,
TRIM43B, CCNA1, CTD-2132H18.5, TPRX2, TRIM51BP, FRG2B, RP11-432M8.2, RP11-366M4.14, PRAMEF8, AC073135.2, KHDC1P1, RP11-321E2.13, FAM90A25P, PRAMEF15, RP11-554D14.4, RP11-56P9.4, RFPL4B, TRIM51EP, ALYREF, TRIM51, TRIM53CP, RP11-432M8.17, FAM90A10, RP11-60C6.5, HNRNPCL2,
RP11-257K9.8, RP11-435F17.3, MBD3L5, FRG2, TRIM48, RBBP6, HNRNPCL3, RFPL3S, TRIM51DP, GTF2F1, RP11-506B6.7, B3GALNT2P1, CTC-360J11.6, RPL7P35, CTD-2325A15.3, FAM90A17, ZNF217, CTC-512J14.5, PRAMEF20, RP11-265D19.6, SETP21, PRAMEF28P, FOXR1, RP11-313I2.10, RP11-366M4.19,
TRIM49B, RP11-432M8.11, RBMXP4, DBR1, DNTT, RP11-432M8.13, SIAH1, ZNF280A, RFPL3, PRAMEF14, RP11-60C6.6, FAM90A2P, PRELID3BP4, NUP58P1, PRAMEF6, RP11-432M8.8, NFYA, RP11-321E2.5, ODC1, EOMES, C1DP4, TRIM64EP, KDM4E, PRAMEF5, RP11-735A19.2,
PRAMEF1, RP11-56P9.11, TRIM51HP, RP11-321E2.11, PRAMEF12, RP11-360K13.2, AC004870.5, AC009237.4, DUXA, ATP5PBP3, FRG2EP, MBD3L2, ALPG, TRIM51G, ZSCAN5B, RP1-102E24.6, KLF17, LEUTX, SSU72L5, HNRNPCL1, SSU72L4, RP11-321E2.6, RP11-707M1.9, PRAMEF11, RP11-432M8.9,
TRIM53BP, PRELID3BP6, PRAMEF17, TRIM51FP, USP29, DPPA3, MBD3L3, TAF4B, ZNHIT6, SPANXN3, PRAMEF18, SPTY2D1, CKBP1, PRAMEF10, TRIM53AP, INSM1, PRAMEF7, FRG2C, AC018892.8, RP11-107P7.1, TRIM64B, RP11-72M10.5, CTC-287O8.1, RP11-357K9.2, ZNF214,
CLEC17A, PRAMEF22, FAHD2P1, SNAI1P1, TFIP11, PRAMEF34P, ZNF551, RP11-72M10.8, USP17L8, AL031601.4, DUSP21, RP11-1236K1.8, KRT8P50, DDIAS, RP11-440D17.1, RP11-738O11.9, SSU72L2, PRAMEF30P, CTR9, RP11-1396O13.13, RP11-351I21.7, ATP5PBP7, RP11-313I2.7, PHB1P11, RP11-432M8.3,
ZIM3, TRIM49D1, BHLHE22, ZNF679, APOOP2, RP11-10F11.3, RP11-456P18.2, PTP4A1, BECN2, SLC10A4, RP11-63E5.1, PRAMEF2, CTB-14A14.2, OR2B6, PSPN, PRAMEF27, TRIM49D2, RP11-680E19.2, FAM90A13, EEF1A1P36, OR2W6P, SYNJ1, RP11-1195F20.7, RP11-365H23.1, RP11-1217F2.22,
BRDTP1, RP11-88I21.1, GPBAR1, FAM90A23, H1-6, RP11-321E2.10, AC084121.17, HMGB3P23, PRAMEF4, FAM90A7, RP11-432M8.19, RP11-471N19.1, OXSR1, MED26, FBXO33, PIGHP1, PRAMEF32P, FRG2FP, RP11-163O19.16, RP11-314N2.2, RP11-219H23.2, ARC, SRRT, FAM90A9, KLHL15,
ZNF735, SIRT1, TRIM64C, RP11-292I17.1, CT476828.11, CT476828.22, RP1-20I3.3, UTS2, MS4A6E, MAP2K4P1, RP11-466G12.2, CTAGE11P, PRR20A, PRR20B, PRR20D, PRR20E, TAS2R2, PRR20C, UBE2FP1, LIPF, RP11-72M10.2, FAM218A, TRIM60, TRIM64DP, CTBP2P2,
CAB39P1, SPAG11A, AVPI1, SOX9, ZNF705B, PRAMEF35P, CTC-278L1.1, RP11-707M1.7, DEFB103A, KRT18P63, PRELID3BP7, RP11-569D9.5, CTD-2557P19.4, FOXO1B, RP1-131F15.2, RP11-358N4.6, HTR1A, TRIM49, AC009237.13, SPANXN5, TRIM36, ALG1L9P, YTHDC1, AC125238.3, EMBP1
